Compound: AX 20017
Species: Homo sapiens
Database: DSigDB
Evidence: kinase inhibitor profiling, MRC panel

Targets (1):
- FLT1 (fms related receptor tyrosine kinase 1): 9.0% of control activity at 10.00uM
